Organism: Rattus norvegicus
Source: Rat Genome Database disease ontology annotations
Evidence codes: IDA direct assay; IEP expression pattern; IMP mutant phenotype; ISO sequence orthology

Genes annotated directly (42):
- Clu (clusterin): IEP PMID:15139011
- Rnf2 (ring finger protein 2): IEP PMID:20740046
- Fxn (frataxin): ISO PMID:27537261 | ameliorates, ISO PMID:27537261
- Hdac2 (histone deacetylase 2): treatment, ISO PMID:23696608
- Ren (renin): treatment, IMP PMID:24709336
- Map2k4 (mitogen activated protein kinase kinase 4): IEP PMID:19668425
- Tlr4 (toll-like receptor 4): ISO PMID:21031135
- Il1a (interleukin 1 alpha): IEP PMID:7890488
- Opa1 (OPA1, mitochondrial dynamin like GTPase): IEP PMID:19122832
- Serpinf1 (serpin family F member 1): ISO PMID:16822505
- Hmox1 (heme oxygenase 1): IEP PMID:20357190
- Cat (catalase): treatment, IEP PMID:22509733
- Ptger2 (prostaglandin E receptor 2): IEP PMID:19264896 | treatment, IDA PMID:19264896
- Fgf2 (fibroblast growth factor 2): IEP PMID:9561364 | treatment, ISO PMID:14975212; ISO PMID:8125754
- Ptger1 (prostaglandin E receptor 1): IEP PMID:19264896
- Stat3 (signal transducer and activator of transcription 3): treatment, IDA PMID:21858029
- Casp7 (caspase 7): IEP PMID:20702827
- Ptger3 (prostaglandin E receptor 3): IEP PMID:19264896
- Bcl2l1 (Bcl2-like 1): treatment, IEP PMID:23056591
- Ptger4 (prostaglandin E receptor 4): IEP PMID:19264896
- Ccl2 (C-C motif chemokine ligand 2): treatment, IDA PMID:24325836
- Bad (BCL2-associated agonist of cell death): treatment, IDA PMID:23056591
- Bax (BCL2 associated X, apoptosis regulator): treatment, IEP PMID:23056591
- Apaf1 (apoptotic peptidase activating factor 1): treatment, IDA PMID:22143029
- Vegfa (vascular endothelial growth factor A): IDA PMID:17591953
- Nos3 (nitric oxide synthase 3): IEP PMID:12634478; IEP PMID:9950605 | treatment, IDA PMID:11496119
- Hspb1 (heat shock protein family B (small) member 1): IDA PMID:21310899
- Kcnj10 (potassium inwardly-rectifying channel, subfamily J, member 10): IEP PMID:16330144; ISO PMID:20132867
- Bcl2 (BCL2, apoptosis regulator): treatment, IDA PMID:25535961
- Lpar1 (lysophosphatidic acid receptor 1): IEP PMID:17026968
- Cntf (ciliary neurotrophic factor): treatment, IDA PMID:8125754
- Sod2 (superoxide dismutase 2): IEP PMID:22240151 | treatment, ISO PMID:22240151
- Hgf (hepatocyte growth factor): IEP PMID:11818401 | treatment, ISO PMID:11818401
- Il6 (interleukin 6): IEP PMID:16530172
- Hmgb1 (high mobility group box 1): IDA PMID:21999229
- Icam1 (intercellular adhesion molecule 1): IEP PMID:15007035 | treatment, IMP PMID:10235552
- Tnf (tumor necrosis factor): IDA PMID:18660426; IEP PMID:18660426; IMP PMID:18660426
- Glul (glutamate-ammonia ligase): treatment, IEP PMID:22008240
- Bdnf (brain-derived neurotrophic factor): ISO PMID:10549664
- Dusp1 (dual specificity phosphatase 1): treatment, IMP PMID:21094639
- Il1b (interleukin 1 beta): IEP PMID:7890488
- Xdh (xanthine dehydrogenase): treatment, IMP PMID:9288448

Disease: Retina Reperfusion Injury
Adverse functional, metabolic, or structural changes in ischemic tissues resulting from the restoration of blood flow to the retina, including swelling; hemorrhage; necrosis; and damage from free radicals.
Identifier: DOID:9001725
Synonyms: Retinal Ischemia-Reperfusion Injury; RIRI
Parent terms: is a retinal disease; is a Reperfusion Injury
